Organism: Homo sapiens
Source: DisGeNET, all sources
Class: Disease or Syndrome

Score 0.1 to 0.3 (62):
EML1, FLNA, AKT1, CDK6, DCX, PHC1, FKTN, FGFR3, MTOR, H3-3A, LAMB1, PEX1, PTEN, STIL, TAF13, TUBA1A, STX7, OFD1, DCHS1, MPDZ, COPB2, CEP135, KIF14, MED12, KATNB1,
POMT1, B4GAT1, CIT, USP18, CEP152, ANKLE2, NCAPD3, GPSM2, PYCR2, GMPPB, POMT2, TRAPPC14, POMGNT1, CDK5RAP2, ERMARD, CPAP, KNL1, EPG5, FKRP, FAT4, MCPH1, CEP63, BLTP1, POMK, TMEM107,
MFSD2A, SASS6, ASXL1, HYLS1, ASPM, KANSL1, LAMA1, WDR62, TUBB2B, ALG11, CRPPA, RNU4ATAC

Score below 0.1, mostly text-mined (5):
- SMUG1 (single-strand-selective monofunctional uracil-DNA glycosylase 1)
- CYP19A1 (cytochrome P450 family 19 subfamily A member 1)
- CELSR2 (cadherin EGF LAG seven-pass G-type receptor 2)
- TPO (thyroid peroxidase)
- DNAAF4 (dynein axonemal assembly factor 4)

Disease: Neuronal heterotopia
UMLS: C0266491
